mesenchymal to epithelial transition
Bos taurus, Gene Ontology annotations

A transition where a mesenchymal cell establishes apical/basolateral polarity, forms intercellular adhesive junctions, synthesizes basement membrane components and becomes an epithelial cell.

Identifier: GO:0060231
Synonyms: epithelial cell differentiation from mesenchymal cell; mesenchymal-epithelial transition
Parent terms: is a epithelial cell differentiation
Child terms with annotated genes: mesenchymal to epithelial transition involved in metanephros morphogenesis (4)
Aspect: biological process
Evidence codes: IEA electronic annotation; ISS sequence or structural similarity

Genes annotated directly (3):
- GATA3 (GATA binding protein 3): involved in, ISS
- CTNNB1 (catenin beta 1): involved in, ISS
- FZD7 (frizzled class receptor 7): involved in, IEA

Further genes annotated to more specific terms (4):
GREM1, SALL1, SIX2, SMO
